# Ppp1r10

Organism: Mus musculus
Source: miEAA, NPInter mature

microRNAs (8):
- mmu-miR-599
- mmu-miR-467h
- mmu-miR-452-3p
- mmu-miR-3475-3p
- mmu-miR-574-3p
- mmu-miR-493-3p
- mmu-miR-338-3p
- mmu-miR-501-3p
